protein binding (part 1 of 4)
Escherichia coli K-12, Gene Ontology annotations

Binding to a protein.

Identifier: GO:0005515
Synonyms: protein amino acid binding
Parent terms: is a binding
Child terms with annotated genes: cytoskeletal protein binding (2); transcription factor binding (4); enzyme binding (35); protein domain specific binding (14); heat shock protein binding (5); GTPase activating protein binding (1); identical protein binding (726); transmembrane transporter binding (2); antisigma factor binding (2); virion binding (2); protein dimerization activity (332); protein-folding chaperone binding (11); phosphoprotein binding (1); preprotein binding (3); modification-dependent protein binding (1); exogenous protein binding (2)
Aspect: molecular function
Further genes annotated only to more specific terms: 413
Evidence codes: IDA direct assay; IGI genetic interaction; IMP mutant phenotype; IPI physical interaction; TAS traceable author statement

Genes annotated directly (1176):
- abgA: enables, IPI with abgB PMID:20190044
- abgB (p-aminobenzoyl-glutamate hydrolase subunit B): enables, IPI with abgA PMID:20190044
- abpA (anti-bacteriophage protein): enables, IPI with abpB PMID:25224971
- abpB: enables, IPI with abpA PMID:25224971
- accA: enables, IPI with accD PMID:15690043; IPI with accD PMID:16606699; IPI with accD PMID:22841294; IPI with accD PMID:23582331; 2 more
- accB: enables, IPI with accC PMID:15690043; IPI with accC PMID:16606699; IPI with accC PMID:23499019; IPI with accC PMID:24561554
- accC: enables, IPI with accD PMID:15690043; IPI with accB PMID:15690043; IPI with cysM PMID:15690043; IPI with ribD PMID:15690043; 7 more
- accD: enables, IPI with accA PMID:15690043; IPI with accC PMID:15690043; IPI with accA PMID:16606699; IPI with accC PMID:19402753; 6 more
- aceE: enables, IPI with tag PMID:15690043; IPI with groL PMID:15690043; IPI with yciU PMID:15690043; IPI with epmA PMID:15690043; 11 more
- aceF: enables, IPI with alkA PMID:15690043; IPI with tyrR PMID:15690043; IPI with pinR PMID:15690043; IPI with dcm PMID:15690043; 7 more
- aceK: enables, IPI with icd PMID:20505668; IPI with icd PMID:24561554
- acnB: enables, IPI with trxA PMID:15004283
- acpP: enables, IPI with plsB PMID:15690043; IPI with ybgC PMID:15690043; IPI with spoT PMID:15690043; IPI with plsB PMID:16294310; 4 more
- acrA: enables, IPI with acrB PMID:10894736; IPI with acrD PMID:12426336; IPI with tolC, acrB PMID:15155734; IPI with tolC, acrB PMID:15228545; 4 more
- acrB: enables, IPI with acrA PMID:10894736; IPI with acrA PMID:15155734; IPI with acrA PMID:15228545; IPI with tolC PMID:16101295; 4 more
- acrD: enables, IPI with acrA PMID:12426336
- acrR: enables, IPI with astE PMID:24561554
- acrZ: enables, IPI with acrB PMID:23010927; IPI with acrB PMID:24747401
- actS: enables, IPI with amiC PMID:33660879
- ada: enables, IPI with hda PMID:24561554
- adhE: enables, IPI with rpsB PMID:15690043
- adk: enables, IPI with ppk PMID:11106368; IPI with rpoC PMID:15690043; IPI with ybdL PMID:15690043; IPI with ybdL PMID:24561554; 2 more
- aes: enables, IPI with malT PMID:11867639; IPI with melA PMID:12374803
- ahpC: enables, IPI with trxA PMID:15004283; IPI with ppiC PMID:20806779
- aidB: enables, IPI with aidB PMID:18829440
- alkA: enables, IPI with aceF PMID:15690043
- alkB: enables, IPI with recA PMID:27378775
- allR: enables, IPI with caiC PMID:24561554
- amiC: enables, IPI with actS PMID:33660879
- amtB: enables, IPI with glnK PMID:17190799; IPI with glnK PMID:17220269; IPI with glnK PMID:24561554
- appX: enables, IDA PMID:34764272
- aqpZ (water channel AqpZ): enables, IPI with aqpZ PMID:16239219; IDA PMID:38908784
- araC (DNA-binding transcriptional dual regulator AraC): enables, IPI with xerC PMID:24561554
- araG: enables, IPI with metQ PMID:15690043; IPI with metQ PMID:24561554
- arcA: enables, IPI with UniProtKB:P52002 PMID:18024521
- arcB: enables, IPI with pspC PMID:19682256; IPI with pspC PMID:20595257
- argG: enables, IPI with dacB PMID:16606699; IPI with dacB PMID:24561554
- argK: enables, IPI with scpA PMID:18950999
- ariR: enables, IPI with rcsC PMID:31518447; IPI with ycgZ, ymgA PMID:31518447
- arnA: enables, IPI with ynbC PMID:15690043
- aroB: enables, IPI with fixX PMID:24561554
- aroE: enables, IPI with yedE PMID:15690043
- aroH: enables, IPI with groL PMID:16606699; IPI with groL PMID:24561554
- asnC: enables, IPI with hchA PMID:16606699; IPI with hchA PMID:24561554
- aspA: enables, IPI with glnL PMID:12838411; IPI with dnaK PMID:15690043; IPI with glnB PMID:33012071; IPI with dcuA, dcuB PMID:36044995
- astD: enables, IPI with mutH PMID:15690043
- astE: enables, IPI with acrR PMID:24561554
- atoA: enables, IPI with bamD PMID:16606699; IPI with bamD PMID:24561554
- atpA: enables, IPI with atpD (occurs in proton-transporting ATP synthase complex) PMID:15690043; IPI with atpD (occurs in proton-transporting ATP synthase complex) PMID:16079137; IPI with atpD (occurs in proton-transporting ATP synthase complex) PMID:16606699; IPI with atpD (occurs in proton-transporting ATP synthase complex) PMID:16858726; 5 more
- atpC: enables, IPI with atpG PMID:15690043; IPI with atpA PMID:21602818; IPI with atpG PMID:24561554; IPI with atpA PMID:24561554; 1 more
- atpD (ATP synthase F1 complex subunit beta): enables, IPI with atpA (occurs in proton-transporting ATP synthase complex) PMID:15690043; IPI with atpA (occurs in proton-transporting ATP synthase complex) PMID:16079137; IPI with atpA (occurs in proton-transporting ATP synthase complex) PMID:16606699; IPI with atpA (occurs in proton-transporting ATP synthase complex) PMID:16858726; 3 more
- atpG (ATP synthase F1 complex subunit gamma): enables, IPI with atpC PMID:15690043; IPI with atpC PMID:24561554; IPI with atpC PMID:24627523
- bamA: enables, IPI with bamC, bamB, bamD PMID:15851030; IPI with bamD PMID:15851030; IPI with bamB PMID:15851030; IPI with bamD PMID:16824102; 23 more
- bamB: enables, IPI with bamC, bamA, bamD PMID:15851030; IPI with bamA PMID:15851030; IPI with bamA PMID:16824102; IPI with bamA PMID:17404237; 13 more
- bamC: enables, IPI with bamA, bamB, bamD PMID:15851030; IPI with bamD PMID:16824102; IPI with bamD PMID:21937441; IDA PMID:26744406; 1 more
- bamD: enables, IPI with bamC, bamA, bamB PMID:15851030; IPI with bamA PMID:15851030; IPI with atoA PMID:16606699; IPI with bamC PMID:16824102; 15 more
- bamE: enables, IPI with bamD PMID:17404237; IPI with bamD PMID:21212804; IDA PMID:26901871
- barA: enables, IPI with clpA PMID:15690043; IPI with clpA PMID:24561554
- bepA: enables, IPI with loiP PMID:22491786; IPI with bamC, bamA, bamD PMID:24003122; IPI with lptD PMID:34463613
- bfd: enables, IPI with bfr PMID:8639572
- bfr: enables, IPI with bfd PMID:8639572
- bglG: enables, IPI with yahB PMID:15690043; IPI with ptsI PMID:20924357; IPI with ptsH PMID:20924357; IPI with dnaX PMID:24561554; 1 more
- bglJ: enables, IPI with rcsB PMID:20952573; IPI with rcsB PMID:26635367
- bioB: enables, IPI with hscA PMID:19821612; IPI with yafJ PMID:24561554
- bioH: enables, IPI with acpP PMID:23045647
- bipA: enables, IPI with ybeY PMID:15690043; IPI with yigZ PMID:15690043; IPI with rlmL PMID:24561554
- BipP: enables, IPI with nlpI PMID:39841140
- birA: enables, IPI with nanE PMID:15690043
- blr: enables, IPI with ftsQ PMID:22885295; IPI with ftsW PMID:22885295; IPI with ftsI PMID:22885295; IPI with ftsL PMID:22885295; 3 more
- bluR: enables, IPI with lpd PMID:15690043; IPI with hipA PMID:15690043
- bolA: enables, IPI with grxD PMID:15690043; IPI with yehY PMID:15690043; IPI with yehY PMID:24561554; IPI with grxD PMID:27951647
- brnQ: enables, IPI with pheS PMID:15690043; IPI with pheS PMID:19402753; IPI with pheS PMID:24561554
- btsR: enables, IPI with proA PMID:15690043; IPI with proA PMID:19402753; IPI with proA PMID:24561554; IPI with sfsA PMID:24561554
- btsS: enables, IPI with yhjX, btsT PMID:24659770
- btsT: enables, IPI with pyrS, btsS, yhjX PMID:24659770
- btuB: enables, IPI with tonB PMID:10485884; IDA PMID:14528295; IPI with UniProtKB:P00646 PMID:15465872; IDA PMID:17548346
- btuC: enables, IPI with btuD PMID:12004122; IPI with btuD PMID:17673622; IPI with btuF PMID:17673622; IPI with btuD PMID:19101549; 9 more
- btuD: enables, IPI with btuC PMID:12004122; IPI with btuC PMID:17673622; IPI with btuC PMID:19101549; IPI with btuC PMID:20173761; 3 more
- btuF: enables, IPI with btuC PMID:17673622; IPI with btuC PMID:19101549; IPI with btuC PMID:20173761; IPI with btuC PMID:22569249; 2 more
- cadA: enables, IPI with ravA PMID:15690043; IPI with ldcC PMID:15690043; IPI with ravA PMID:16301313; IPI with ravA PMID:21148420
- cadC: enables, IPI with lysP PMID:18086202; IPI with lysP PMID:29176613
- caiC: enables, IPI with allR PMID:24561554
- can: enables, IPI with tufA PMID:15690043
- carA: enables, IPI with carB PMID:10029528; IPI with carB PMID:10428826; IPI with carB PMID:12130656; IPI with carB PMID:15690043; 7 more
- carB: enables, IPI with carA PMID:10029528; IPI with carA PMID:10428826; IPI with carA PMID:12130656; IPI with carA PMID:15690043; 5 more
- cas1 (multifunctional nuclease Cas1): enables, IPI with recC, recB, ruvB, casE PMID:21219465; IPI with hprS PMID:24561554; IPI with cas2 PMID:24793649; IPI with cas2 PMID:26503043
- cas2: enables, IPI with cas1 PMID:24793649; IPI with cas1 PMID:26503043
- casA (type I-E CRISPR system Cascade subunit CasA): enables, IPI with casB PMID:25103409; IPI with casD PMID:25103409
- casB: enables, IDA PMID:18703739; IDA PMID:25103409
- casC: enables, IPI with cas1 PMID:21219465; IDA PMID:25103409
- casD: enables, IDA PMID:25103409
- casE: enables, IPI with cas1 PMID:21219465; IDA PMID:25103409
- cbeA: enables, IPI with ftsZ PMID:22515815; IPI with mreB PMID:22515815
- cbpA: enables, IPI with cbpM PMID:15184371; IPI with dnaK PMID:15690043; IPI with dnaK PMID:16606699; IPI with dnaK PMID:24561554
- cbpM (chaperone modulator CbpM): enables, IPI with cbpA PMID:15184371
- cbtA: enables, IPI with ftsZ, mreB PMID:21166897; IPI with ftsZ, mreB PMID:28931012
- cca: enables, IPI with dtd PMID:15690043
- ccmA: enables, IPI with ccmB PMID:16824107; IPI with ccmC PMID:16824107; IPI with ccmB PMID:17419738; IPI with ccmC PMID:18326572
- ccmB: enables, IPI with ccmC PMID:16824107; IPI with ccmA PMID:16824107
- ccmC: enables, IPI with ccmE PMID:11744735; IPI with ccmD PMID:15513913; IPI with ccmE PMID:15513913; IPI with ccmE PMID:16364305; 5 more
- ccmD: enables, IPI with ccmC PMID:15513913; IPI with ccmC, ccmE PMID:15513913; IPI with ccmC PMID:18326572; IPI with ccmA, ccmE PMID:18326572
- ccmE: enables, IPI with ccmC PMID:11744735; IPI with ccmC PMID:15513913; IPI with ccmC PMID:16364305; IPI with ccmC PMID:16824107; 1 more
- ccmF: enables, IPI with ccmH PMID:11744735; IPI with ccmH PMID:19629033
- ccmG: enables, IPI with dsbD PMID:16004871
- ccmH: enables, IPI with ccmF PMID:11744735; IPI with ccmF PMID:19629033
- cdgI: enables, IPI with htpG PMID:15690043; IPI with htpG PMID:19402753
- cedA: enables, IPI with yafQ, ykfG PMID:16606699; IPI with EcoCyc:APORNAP-CPLX PMID:26400504
- chbA: enables, IPI with chbB PMID:10913122; IPI with chbB PMID:19959833
- chbB (N,N'-diacetylchitobiose-specific PTS enzyme IIB component): enables, IPI with chbA PMID:10913122; IPI with chbA PMID:19959833
- CheA(L): enables, IPI with cheB, cheY PMID:16176121; IPI with tar, cheB, cheZ, cheY PMID:19834901; IPI with cheW PMID:1992467; IPI with cheY PMID:7578071
- CheA(S): enables, IPI with cheZ PMID:8820640
- cheB: enables, IPI with tsr, tar PMID:10485883; IPI with cheA PMID:16176121; IPI with cheA PMID:19834901; IPI with cheA PMID:7578071
- cheR: enables, IPI with tsr PMID:18931127
- cheW: enables, IPI with tar, cheA PMID:11923283; IPI with tar PMID:16606699; IPI with tar PMID:19834901; IPI with cheA PMID:1992467; 3 more
- cheY: enables, IPI with cheZ PMID:11278903; IPI with cheZ PMID:12080332; IPI with fliM PMID:12232047; IPI with cheA PMID:16176121; 9 more
- cheZ: enables, IPI with cheY PMID:11278903; IPI with cheY PMID:12080332; IPI with gapA PMID:15690043; IPI with cheA PMID:19502407; 6 more
- cho: enables, IPI with groL PMID:15690043; IPI with groL PMID:16606699
- chpS: enables, IPI with pta PMID:15690043; IPI with pta PMID:19402753
- citC: enables, IPI with yaiI PMID:24561554
- clpA: enables, IPI with clpS PMID:12235156; IPI with clpS PMID:12426582; IPI with clpS PMID:15037248; IPI with clpP PMID:15690043; 11 more
- ClpB95: enables, IPI with dnaK PMID:16858726; IPI with dnaK PMID:19698713; IPI with dnaK PMID:21474779; IPI with dnaK PMID:23160352; 1 more
- clpP: enables, IPI with clpA PMID:15690043; IPI with clpX PMID:16606699; IPI with clpA PMID:1783205; IPI with clpX PMID:19183285; 6 more
- clpS: enables, IPI with clpA PMID:12235156; IPI with clpA PMID:12426582; IPI with clpA PMID:15037248; IPI with clpA PMID:15690043; 6 more
- clpX: enables, IPI with clpP PMID:16606699; IPI with clpP PMID:19183285; IPI with clpP PMID:19368884; IPI with ftsZ PMID:19541655; 1 more
- clsA (cardiolipin synthase A): enables, IPI with proP PMID:29280215
- cnoX: enables, IPI with groL, fbaB PMID:15690043; IPI with dnaN PMID:15690043; IPI with groL, dnaK, gatY, rplE PMID:18657513; IPI with groL, prs, rplA, rpmA PMID:21498507
- cnu: enables, IPI with hns, stpA PMID:15458420; IPI with hns PMID:15690043; IPI with hns PMID:21600204
- coaD: enables, IPI with rplD PMID:15690043
- cobB: enables, IPI with lplA, lipA PMID:28900027
- cpoB: enables, IPI with tolA PMID:11994151; IPI with tolA PMID:20816983; IPI with mrcB PMID:25951518
- cpxA: enables, IPI with cpxR PMID:16176121; IPI with cpxR PMID:24492262; IPI with cpxR PMID:24561554; IPI with paaX PMID:24561554; 2 more
- cpxP: enables, IDA PMID:17259177; IDA PMID:25207645
- cpxR: enables, IPI with lysA PMID:15690043; IPI with secB PMID:15690043; IPI with cpxA PMID:16176121; IPI with lysA PMID:19402753; 4 more
- crp: enables, IPI with rplL PMID:15690043; IPI with yacL PMID:15690043; IPI with yacL PMID:24561554; IPI with nusG PMID:24561554; 1 more
- crr: enables, IPI with ptsH PMID:11060015; IPI with ptsG PMID:12716891; IPI with lacY PMID:16453452; IPI with malK PMID:23821551; 2 more
- csdA: enables, IPI with gcd PMID:15690043; IPI with csdE PMID:15901727; IPI with csdE PMID:20054882; IPI with tcdA PMID:20054882; 2 more
- csdE: enables, IPI with csdA PMID:15901727; IPI with csdA PMID:20054882; IPI with tcdA PMID:20054882; IPI with csdA PMID:23913692; 1 more
- csgB: enables, IPI with csgF, csgA PMID:31932609
- csgE: enables, IPI with csgG PMID:25219853; IPI with csgA PMID:30018113
- csgF (curli assembly component CsgF): enables, IPI with csgG PMID:16420357; IPI with csgB, csgG PMID:31932609
- csgG: enables, IPI with csgE, csgF PMID:16420357; IPI with csgE PMID:25219853; IPI with csgE, csgF PMID:31932609
- cspC (transcription antiterminator and regulator of mRNA stability CspC): enables, IPI with hfq PMID:20633642; IPI with groL, groS PMID:24148697
- cspD: enables, IPI with dppD PMID:15690043; IPI with dppD PMID:24561554
- cspG: enables, IPI with rplA PMID:15690043; IPI with rplA PMID:16606699
- csrD: enables, IPI with crr PMID:26507976
- curlin: enables, IPI with csgE PMID:30018113; IPI with csgG PMID:32398666
- cusA: enables, IDA PMID:12813074; IPI with cusB PMID:21350490
- cusB: enables, IDA PMID:12813074; IPI with rtcB PMID:16606699; IPI with cusA PMID:21350490
- cusC: enables, IDA PMID:12813074
- cusF: enables, IDA PMID:12813074
- cyaA: enables, IPI with crr PMID:16407219; IPI with helD PMID:24561554; IGI with crr PMID:9457881
- cyaY: enables, IPI with iscS PMID:16603772; IPI with iscS PMID:19305405
- cydA: enables, IPI with cydB (occurs in cytochrome o ubiquinol oxidase complex; occurs in membrane) PMID:16079137; IPI with cydB (occurs in cytochrome o ubiquinol oxidase complex; occurs in membrane) PMID:24681096; IDA PMID:31604309
- cydB: enables, IPI with cydA (occurs in cytochrome o ubiquinol oxidase complex; occurs in membrane) PMID:16079137; IPI with cydA (occurs in cytochrome o ubiquinol oxidase complex; occurs in membrane) PMID:24681096; IDA PMID:31604309
- cydH: enables, IDA PMID:31604309
- cydX: enables, IDA PMID:31604309
- cyoB: enables, IPI with ybdL PMID:24561554
- cyoC (cytochrome bo3 subunit 3): enables, IDA PMID:11017202
- cyoD: enables, IDA PMID:11017202
- cysA: enables, IPI with proA PMID:15690043; IPI with proA PMID:24561554
- cysD: enables, IPI with cysN PMID:24561554; IPI with cysN PMID:2828368
- cysE: enables, IPI with cysK (occurs in cytoplasm) PMID:22179612
- cysJ: enables, IPI with ycbX PMID:15690043; IPI with ycbX PMID:24561554
- cysK: enables, IPI with cysE PMID:10052138; IPI with cysE (occurs in cytoplasm) PMID:22179612
- cysM: enables, IPI with accC PMID:15690043; IPI with accC PMID:24561554
- cysN: enables, IPI with cysD PMID:24561554; IPI with cysD PMID:2828368
- cytR: enables, IPI with manX PMID:16606699
- dacA: enables, IPI with ldtD PMID:31015395
- dacB: enables, IPI with argG PMID:16606699; IPI with argG PMID:24561554; IPI with mrcA, pbpG, lpoA PMID:32009249
- dam: enables, IPI with glpD PMID:15690043; IPI with glpD PMID:19402753
- damX: enables, IPI with ftsQ, damX, ftsN PMID:19880599; IPI with mrcB PMID:33144379
- dapE: enables, IPI with zapB PMID:28470834
- dapF: enables, IPI with rppH PMID:25313159
- dcm: enables, IPI with aceF PMID:15690043
- dctA: enables, IPI with dcuS PMID:22780562
- dctR: enables, IPI with rcsB PMID:15690043; IPI with rcsB PMID:26635367
- dcuA: enables, IPI with aspA PMID:36044995
- dcuB (anaerobic C4-dicarboxylate transporter DcuB): enables, IPI with dcuS PMID:27318186; IPI with aspA, fumB PMID:36044995
- dcuS: enables, IPI with dctA PMID:22780562; IPI with dcuB PMID:27318186
- dcyD: enables, IPI with nanE PMID:15690043
- deaD: enables, IPI with pcnB PMID:10361280; IPI with rne PMID:15554979; IPI with obgE PMID:15836769
- dedD: enables, IPI with ftsL PMID:30692172; IPI with mrcB, UniProtKB:P21918 PMID:33144379
- def: enables, IPI with usg PMID:15690043; IPI with rplD PMID:15690043; IPI with rplQ PMID:18288106; IPI with rplV PMID:18288106; 4 more
- degP: enables, IPI with ompC PMID:18496527; IPI with ompA PMID:18496527; IPI with UniProtKB:P00698 PMID:18697939; IPI with UniProtKB:P02666 PMID:18697939; 7 more
- degQ: enables, IPI with ompA PMID:21893291
- degS: enables, IPI with rseA PMID:17981123; IPI with rseA PMID:19706448; IPI with rseA PMID:19836340; IPI with rseA PMID:25703375
- der: enables, IPI with ybeY PMID:27834201
- dfp: enables, IPI with rplA PMID:15690043; IPI with rpoA PMID:15690043
- dgcC: enables, IPI with pdeK, bcsB PMID:32534064
- dgcE: enables, IPI with pdeA, pdeH, pdeK, pdeG PMID:29018125; IPI with rdcA PMID:31022167
- dgcJ: enables, IPI with mdtO PMID:24561554; IPI with nfrB PMID:34903052
- dgcM: enables, IPI with mlrA PMID:23708798; IPI with mlrA, pdeR PMID:23708798; IPI with pdeR PMID:23708798
- dgcN: enables, IPI with ftsZ, zipA PMID:27507823
- dgcQ: enables, IPI with pyrB PMID:28892259
- dgcZ: enables, IPI with frdB PMID:27402625; IPI with pdeK PMID:29018125
- dhaK: enables, IPI with dhaR PMID:15616579; IPI with parE PMID:15690043; IPI with rbbA PMID:15690043; IPI with guaC PMID:15690043; 4 more
- dhaL: enables, IPI with dhaR PMID:15616579; IPI with dhaK PMID:21209328; IPI with dhaR PMID:24440518
- dhaR: enables, IPI with dhaL PMID:24440518; IPI with dhaK PMID:24440518; IPI with dhaK PMID:24561554
- diaA: enables, IPI with dnaA PMID:15326179; IPI with dnaA (occurs in protein-containing complex) PMID:17699754; IPI with dnaA (occurs in protein-containing complex) PMID:19632993
- dicB: enables, IPI with minC PMID:12003935; IPI with minC PMID:27466443
- dinB (DNA polymerase IV): enables, IPI with dnaN PMID:14592985; IPI with nusA PMID:18996995; IPI with ssb PMID:22447448; IPI with dnaN PMID:23549287
- dinG: enables, IPI with ssb PMID:23036643
- dinJ: enables, IPI with yafQ PMID:17263853
- dmlA: enables, IPI with tufA PMID:15690043
- dmsA: enables, IPI with dmsD PMID:19151138; IPI with dmsB PMID:1917829; IPI with dmsD PMID:19402753; IPI with dmsD PMID:20169075; 2 more
- dmsB (dimethyl sulfoxide reductase subunit B): enables, IPI with dmsA PMID:1917829; IPI with dmsA PMID:21357619
- dmsD (redox enzyme maturation protein DmsD): enables, IPI with dmsA PMID:19151138; IPI with ynfE PMID:19151138; IPI with ynfF PMID:19151138; IPI with dmsA PMID:19402753; 6 more
- dnaA: enables, IPI with dnaB (occurs in protein-containing complex) PMID:10972842; IPI with nadE PMID:15690043; IPI with rplB PMID:15690043; IPI with diaA (occurs in protein-containing complex) PMID:17699754; 9 more
- dnaB: enables, IPI with dnaA (occurs in protein-containing complex) PMID:10972842; IPI with dnaX PMID:11078744; IPI with dnaG (occurs in protein-containing complex) PMID:14557266; IPI with dnaC (occurs in protein-containing complex) PMID:15690043; 10 more
- dnaC: enables, IPI with dnaB (occurs in protein-containing complex) PMID:15690043; IPI with dnaB (occurs in protein-containing complex) PMID:20129058; IPI with dnaB (occurs in protein-containing complex) PMID:23562643; IPI with dnaB (occurs in protein-containing complex) PMID:24561554; 2 more
- dnaE: enables, IPI with dnaX PMID:11078743; IPI with dnaQ (occurs in DNA polymerase III complex; occurs in replisome) PMID:15690043; IPI with dnaX PMID:15690043; IPI with rplL PMID:15690043; 27 more
- dnaG: enables, IPI with dnaB (occurs in protein-containing complex) PMID:14557266; IPI with rplA PMID:15690043; IPI with dnaB (occurs in protein-containing complex) PMID:8663105; IPI with ssb PMID:9989506
- dnaJ: enables, IPI with dnaK PMID:10521435; IPI with rpoH PMID:1534276; IPI with malT PMID:15690043; IPI with dnaK PMID:15690043; 6 more
- dnaK: enables, IPI with dnaJ PMID:10521435; IPI with dnaJ PMID:15690043; IPI with grpE PMID:15690043; IPI with tnaA PMID:15690043; 39 more
- dnaN: enables, IPI with holA (occurs in DNA polymerase III complex; occurs in replisome) PMID:11525728; IPI with dinB PMID:14592985; IPI with hda PMID:15150238; IPI with yajQ PMID:15690043; 26 more
- dnaQ: enables, IPI with holE (occurs in DNA polymerase III, proofreading complex; occurs in replisome) PMID:11955076; IPI with dnaX PMID:15690043; IPI with holE (occurs in DNA polymerase III, proofreading complex; occurs in replisome) PMID:15690043; IPI with dnaE (occurs in DNA polymerase III complex; occurs in replisome) PMID:15690043; 19 more
- dnaT: enables, IPI with priB PMID:17588514; IPI with priB PMID:25265331
- DnaX-gamma: enables, IPI with holA PMID:11101526; IPI with holA PMID:11606586; IPI with holA PMID:11809766; IPI with mutL PMID:17765269; 2 more
- DnaX-tau: enables, IPI with holA PMID:11101526; IPI with holA PMID:11606586; IPI with holB PMID:11606586; IPI with holA PMID:11809766; 1 more
- dosC (diguanylate cyclase DosC): enables, IPI with dosP PMID:19764732
- dosP: enables, IPI with dosC PMID:19764732
- dpiA: enables, IPI with yjjW PMID:24561554; IPI with paaC PMID:24561554
- dpiB: enables, IPI with dcuS PMID:22101843
- dppD: enables, IPI with cspD PMID:15690043; IPI with cspD PMID:24561554
- dps (DNA protection during starvation protein): enables, IPI with dnaA PMID:18284581; IPI with clpS PMID:19317833; IPI with clpS PMID:19373253; IPI with clpS PMID:19440203
- dsbA: enables, IPI with dsbB PMID:17110337; IPI with dsbB PMID:18775700; IPI with phoA PMID:19766568
- dsbB: enables, IPI with dsbA PMID:17110337; IPI with dsbA PMID:18775700
- dsbD: enables, IPI with dsbC PMID:11886218; IPI with ccmG PMID:16004871
- dtd: enables, IPI with cca PMID:15690043
- ebgA: enables, IPI with intA PMID:15690043; IPI with intA PMID:19402753; IPI with intA PMID:24561554
- eco (serine protease inhibitor ecotin): enables, IPI with UniProtKB:P00763 PMID:10843853; IPI with UniProtKB:P03951 PMID:15545266; IPI with UniProtKB:P48740-2 PMID:23861840
- ecpB: enables, IPI with ispG PMID:16606699; IPI with ispG PMID:24561554
- ecpC: enables, IPI with patZ PMID:24561554
- elaB: enables, IPI with mazG PMID:15690043
- emrA: enables, IPI with emrB PMID:19171121; IPI with tolC PMID:19805313
- emrB: enables, IPI with emrA PMID:19171121
- eno: enables, IPI with rne PMID:15236960; IPI with rpe PMID:15690043; IPI with rne PMID:15690043; IPI with rne PMID:16139413; 4 more
- entA: enables, IPI with entE PMID:21166461; IPI with entB PMID:27470582
- entB: enables, IPI with entH PMID:17675380; IPI with entE PMID:19699210; IPI with entE PMID:21166461; IPI with entE PMID:24561554
- entE: enables, IPI with entB PMID:19699210; IPI with entB PMID:21166461; IPI with entA PMID:21166461; IPI with entB PMID:24561554
- entH: enables, IPI with EcoCyc:ENTB-CPLX PMID:17675380; IPI with entB PMID:17675380
- envC: enables, IPI with ftsX PMID:22006326
- envZ: enables, IPI with ompR PMID:11973328; IPI with ompR PMID:16176121; IPI with mzrA PMID:19432797; IPI with mzrA PMID:20889743
- epmA: enables, IPI with aceE PMID:15690043
- era (30S ribosomal subunit maturation GTPase Era): enables, IPI with mazG PMID:12218018; IPI with ybeY PMID:27834201
- erpA: enables, IPI with ispG PMID:29626095; IPI with nfuA PMID:29626095
- eutN: enables, IPI with minC PMID:24561554
- eutQ (putative ethanolamine utilization acetate kinase EutQ): enables, IPI with flxA PMID:24561554
- evgA: enables, IPI with glnG PMID:24561554; IPI with proQ PMID:24561554
- exbB: enables, IPI with tonB PMID:17483231; IPI with tonB PMID:17965155; IPI with exbD PMID:21984795; IPI with exbD PMID:22493019; 4 more
- exbD: enables, IPI with tonB, exbB PMID:19627500; IPI with tonB PMID:21984795; IPI with tonB, exbB PMID:21984795; IPI with exbB PMID:21984795; 6 more
- fabF: enables, IPI with dnaK PMID:15690043
- fabI: enables, IPI with rraB PMID:15690043
- fadA: enables, IPI with fadB PMID:8454629
- fadH: enables, IPI with narH PMID:15690043; IPI with narY PMID:15690043; IPI with narH PMID:24561554; IPI with narY PMID:24561554
- fadJ: enables, IPI with yfdH PMID:15690043
- fau: enables, IPI with ndk PMID:15690043
- fbaA: enables, IPI with dnaK PMID:15690043
- fbaB (fructose-bisphosphate aldolase class I): enables, IPI with ppa PMID:21664227
- fdhD: enables, IPI with iscS PMID:22194618
- fdhE: enables, IPI with fdnG PMID:15690043; IPI with fdoG PMID:16606699; IPI with fdnG, fdoG PMID:18716757; IPI with fdnG PMID:19151138; 5 more
- fdhF (formate dehydrogenase H): enables, IPI with hycG PMID:25157147
- fdnG: enables, IDA PMID:11884747; IPI with fdhE PMID:15690043; IPI with fdhE PMID:19151138; IPI with fdhE PMID:19402753; 1 more
- fdnI: enables, IDA PMID:11884747
- fdoG: enables, IPI with fdhE PMID:16606699; IPI with fdhE PMID:19151138; IPI with fdhE PMID:19402753; IPI with fdhE PMID:20974141
- fdx (reduced ferredoxin): enables, IPI with iscA PMID:11319236; IPI with iscS PMID:16606699; IPI with iscS PMID:19305405; IPI with iscS PMID:23682711; 1 more
- fecA: enables, IPI with fecR PMID:10633096; IPI with tonB PMID:12618451
- fecB: enables, IDA PMID:17660286
- fecC (ferric citrate ABC transporter membrane subunit FecC): enables, IDA PMID:17660286
- fecD: enables, IDA PMID:17660286
- fecI: enables, IPI with fecR PMID:10633096
- fecR: enables, IPI with fecA, fecI PMID:10633096
- fepA: enables, IPI with tonB PMID:17483231; IPI with tonB PMID:17965155; IPI with tonB PMID:8344918
- fetA: enables, IPI with groL PMID:15690043; IPI with groL PMID:16606699
- ffh: enables, IPI with ftsY PMID:15383838; IPI with ftsY PMID:19172744; IPI with ftsY PMID:19174514; IPI with ftsY PMID:20385832; 2 more
- fhlA: enables, IPI with groL PMID:16606699; IPI with groL PMID:24561554
- fhuA: enables, IPI with tonB PMID:16741125; IPI with UniProtKB:Q9X2V7 PMID:24705590; IPI with tonB PMID:9353297
- fhuB: enables, IPI with fhuD PMID:8522527
- fhuD: enables, IPI with fhuB PMID:8522527
- fic: enables, IPI with dnaX PMID:24561554; IPI with yhfG PMID:27657533
- fimC: enables, IPI with fimH PMID:10446051; IPI with fimH PMID:12010488; IPI with UniProtKB:Q83UM2 PMID:16767077; IPI with fimD PMID:18242189; 12 more
- fimD: enables, IPI with fimC PMID:18242189; IPI with fimC PMID:18485872; IPI with fimC PMID:18627459; IPI with fimC PMID:21637253; 1 more
- fimG (type 1 fimbriae minor subunit FimG): enables, IPI with fimC PMID:18485872; IPI with fimC PMID:20478255; IPI with fimC PMID:21637253; IPI with fimC PMID:23579681
- fimH: enables, IPI with fimC PMID:10446051; IPI with UniProtKB:P38572 PMID:11739641; IPI with UniProtKB:Q9D132 PMID:11739641; IPI with fimC PMID:12010488; 6 more
- fis: enables, IPI with thiG PMID:15690043; IPI with thiG PMID:19402753; IPI with yebV PMID:24561554
